Transcription factor: IRF8 (interferon regulatory factor 8)
Species: Homo sapiens
Database: ChEA3 tissue library, ovary
Content: genes co-expressed with the factor in samples of this tissue

Co-expressed genes (300):
TIFAB IKZF1 ZAP70 CCL21 TRBC1 IGHA1 TMC8 NLRC3 MMP9 CORO1A HBA1 CD79B NAPSB PTPRCAP CD37 WDFY4 CD3E CD27 TRAC ATP2A3 IGHG2 ITGAL CD4 CD79A FCMR
MS4A1 SASH3 CCL19 TRBC2 SEPTIN1 MEF2C IGLL5 CD22 BCL11B MYO1G RASGRP2 LIMD2 CD68 NLRC5 MPEG1 GRAP CACNA1H JAK3 ARHGAP45 IL2RB IGKV1-12 FCGR2A IGLV7-43 GGA2 PTK2B
CXCL13 NHSL2 MAPK9 TRAF1 IGHG3 SH2D3C TCL1A RAC2 H2BP1 KLHL6 SELPLG IGLV1-51 CTB-133G6.1 TENT5C AKNA ITGB2 TRAV8-4 CSF1R NRROS DGKA TNFRSF4 IGHD APLNR STAT5A CD48
C1QC GP1BA HNRNPA1L3 ITGB7 POU2F2 MAP4K1 MZB1 ADGRG5 CCDC88C TBC1D22A AC016739.2 LGALS9 STAB1 TYMP RASAL3 PSMB10 IGKV1D-16 LCP2 TAGAP IGHG1 IGLV3-27 S1PR4 LCK IGKV1OR2-108 IGHG4
TBC1D10C IL2RG HES7 IGHV1-46 NFATC1 ADCY9 CARMIL2 LDLRAD4 PEPD SPN CD19 IGKV2D-30 DLGAP3 RBM33 TIGIT FGD2 CSK ARHGAP30 FERMT3 SCAND3 VEGFB IGKV1-9 IGLV9-49 COPE ERICH1
LILRA4 RP11-475C16.1 AC233755.1 EVI2B MNT RP11-812E19.9 CBFA2T3 NLRP1 IGHA2 CCAR1 SLC22A20P CETP LAPTM5 TNFRSF13C UBA7 IGHV3OR16-8 CPNE5 CH17-60O17.4 FAM180B PSD4 PRKD2 D2HGDH IGHV1-69 IGKV1-39 PDCD1
CARD11 GUK1 LAIR1 GRK2 IGLV4-69 CD72 ARHGAP4 CD7 TYROBP IL21R ZBTB45 RP5-877J2.1 GMIP TNFSF12 PLA2G2D PTGER4 IGLV5-45 ZNF75A IGHV3-33 CHRNB1 DOCK8 KMT2B TNFRSF14 ZNF652 SLC15A3
AC018738.2 SLCO2B1 ADA2 IGHV3-63 IL16 NOP56 NCKAP1L ADCY7 ISG20 SIGLEC1 TIPE2 CIITA HLA-DPA1 CD38 SKIDA1 C1QA IGHV3-48 HLA-E ACP5 PRKCB CST3 LILRB1 APOL3 SNX20 SIPA1
MEF2D ACAP1 KCNJ10 IGHV4-59 POM121 PARVG HLA-H TMEM176B LRRC25 PTAFR EXOC3L4 DACT3 PLVAP GIMAP1-GIMAP5 FIS1 S1PR3 CTDP1 ADRA2A SEMA4D DHFR2 CTD-2085J24.5 ICOSLG DUSP22 PSMG3 BAZ2A
C1QB RNH1 CLEC10A LAT2 TECPR1 SCNN1D LRRC32 INPP5D GSE1 ZNF446 FBLN2 MFNG KLF2 NFATC2 HLA-DPB1 GNLY IGHV1-58 RNPEPL1 PF4 PLCB2 CSF2RB SYNE3 LIMD1 BAK1P2 IFNLR1
HIVEP3 ANKRD44 RCSD1 CYBC1 MRRF SCML4 SDHAP2 TBC1D27P GIMAP1 CCDC88B ZNF565 IGKC PECAM1 PRMT2IP ZNF710 TAPBPL SYNPO2L APOE TMEM204 TRBV19 SLC5A10 KIF21B DERL3 LRP1 HLA-DQB1
PTPRC MRNIP GIMAP8 RASSF4 ARHGEF10L MLYCD ESCO1 CXCR3 PRF1 SBF1 SHANK3 PLXNB2 DOCK2 GPSM3 HBB CDK18 ZBTB12BP GIMAP4 WDR74 TAPBP CD93 H2BP2 NOTCH1 GFI1 HINT3
